Organism: Homo sapiens
Source: Probes & Drugs

Targets (4):
- MAPK13 (mitogen-activated protein kinase 13): biochemical pActivity 5.3
- MAPK14 (mitogen-activated protein kinase 14): biochemical pActivity 5.3
- MAPK11 (mitogen-activated protein kinase 11): biochemical pActivity 5.3
- MAPK12 (mitogen-activated protein kinase 12): biochemical pActivity 5.3

Compound: SC-68376
